# fatty acid homeostasis

Organism: Drosophila melanogaster
Source: Gene Ontology annotations
Aspect: biological process
Evidence codes: IMP mutant phenotype

Any process involved in the maintenance of an internal steady state of fatty acid within an organism or cell.

Genes annotated directly (3):
- Itpr (Inositol 1,4,5,-trisphosphate receptor): involved in, IMP PMID:23471909
- snz (snazarus): involved in, IMP PMID:31422916
- SREBP (Sterol regulatory element binding protein): involved in, IMP PMID:16753579

Identifier: GO:0055089
Parent terms: is a lipid homeostasis
